Disease: nuclear type mitochondrial complex I deficiency 4
Species: Rattus norvegicus
Database: Alliance of Genome Resources disease annotations
Description: A nuclear type mitochondrial complex I deficiency that has material basis in homozygous or compound heterozygous mutation in the NDUFV1 gene on chromosome 11q13.2.
Identifier: DOID:0112082
Synonyms: MC1DN4; NDUFV1-related condition; NDUFV1-related disorder; NDUFV1-related disorders
Parent terms: is a autosomal recessive disease; is a nuclear type mitochondrial complex I deficiency
Evidence codes: IEA electronic annotation

Associated genes (1):
- Ndufv1 (NADH:ubiquinone oxidoreductase core subunit V1): implicated via orthology, IEA based on NDUFV1 (Hsa)
